microRNA set: RP11-61A14.3
Species: Homo sapiens
Database: miEAA, NPInter mature

microRNAs (1):
hsa-miR-106a-3p
